Set: Squamous cell carcinoma
Species: Homo sapiens
Database: Enrichr library DisGeNET
Set type: genes associated with a disease
Resource: https://www.disgenet.org

Genes (1874):
DELEC1, SEPTIN4, ABCA1, ABCB1, ABCB6, ABCC1, ABCC2, ABCC8, ABCG2, ABO, ACCS, ACKR3, ACTB, ACTN4, ACVR1, ADAM10, ADAM12, ADAM15, ADAM17, ADAM28, ADAM8, ADAM9, ADGRG1, ADH1A, ADH1B,
ADH1C, ADH4, ADH7, ADM, ADRB2, AFP, AGBL4, AGER, AGT, AHSA1, AICDA, AIM2, AIMP2, AKAP12, AKAP4, AKIRIN2, AKR1A1, AKR1B10, AKR1C1, AKR1C2, AKR1C3, AKT1, AKT2, AKT3, ALCAM,
ALDH1A1, ALDH2, ALK, ALKBH3, ALOX12, ALOX12B, ALOX15, ALYREF, AMPH, ANIB1, ANKRD36B, ANKS1B, ANO1, ANO7L1, ANP32B, ANXA1, ANXA2, ANXA5, ANXA8, ANXA8L1, AP2A1, AP2M1, AP4B1, APC, API5,
APOBEC3B, APOE, APP, APRG1, AQP1, AQP3, AQP5, AR, AREG, ARHGAP24, ARHGDIA, ARHGEF12, ARHGEF28, ARID1A, ARL6IP5, ARSF, ART1, ASCL1, ASIP, ASPRV1, ATF2, ATF3, ATG5, ATM, ATN1,
ATP2A2, ATP2A3, ATP6V1C1, ATP7B, ATR, ATRN, AURKA, AURKB, AXIN1, AXL, AZIN2, B2M, BAD, BAG1, BAG3, BAK1, BAX, BBC3, BCAR1, BCC2, BCC4, BCL10, BCL2, BCL2L1, BDNF,
BDP1, BECN1, BEX1, BHLHE23, BIN1, BIRC2, BIRC3, BIRC5, BLM, BMI1, BMP2, BMP5, BMP7, BMPR1A, BNC1, BRAF, BRCA1, BRCA2, BRD4, BRF2, BRINP1, BRMS1, BSG, BTC, BUB1B,
C1QBP, CA9, CADM1, CALCA, CALM1, CALM2, CALM3, CALR, CAMK2A, CAMKMT, CAP1, CAPN1, CAPN2, CARD18, CASP3, CASP8, CASP9, CAT, CAV1, CAV2, CBR3-AS1, CCAT2, CCDC54, CCDC63, CCHCR1,
CCL1, CCL17, CCL2, CCL21, CCL27, CCL3, CCL5, CCL7, CCL8, CCN1, CCN2, CCN4, CCNA1, CCNB1, CCNB2, CCND1, CCND2, CCND3, CCNE1, CCNH, CCNL1, CCNY, CCR1, CCR2, CCR7,
CCT6A, CD109, CD151, CD1A, CD24, CD274, CD276, CD33, CD34, CD36, CD4, CD40, CD40LG, CD44, CD59, CD68, CD74, CD80, CD82, CD83, CDC25A, CDC25B, CDC25C, CDC6, CDC7,
CDCA2, CDCP1, CDH1, CDH13, CDH17, CDH3, CDK1, CDK14, CDK2, CDK2AP1, CDK4, CDK6, CDKN1A, CDKN1B, CDKN1C, CDKN2A, CDKN2B, CDKN2B-AS1, CDKN3, CDX2, CEACAM3, CEACAM5, CEACAM7, CEBPA, CEBPB,
CEBPD, CELF1, CENPF, CFAP251, CFDP1, CFLAR, CFTR, CGB3, CGGBP1, CGN, CHAD, CHAT, CHD1L, CHEK1, CHEK2, CHFR, CHGA, CHI3L1, CHKB, CHRM3, CHRNA3, CHRNA4, CHRNB4, CHUK, CIB1,
CIB2, CIITA, CIMIP1, CISH, CKAP4, CKMT1A, CKMT1B, CKS1B, CKS1BP7, CLDN1, CLDN2, CLDN4, CLDN5, CLDN7, CLIC4, CLN3, CLOCK, CLPTM1L, CLU, CMA1, CMTM3, COL11A1, COL17A1, COL18A1, COL4A3,
COL4A6, COL7A1, COMMD3-BMI1, COMT, COPS5, CORO1A, COX5A, COX7A2L, COX8A, COXFA4L3, CP, CPOX, CPT2, CR2, CRABP1, CRABP2, CRCT1, CREB1, CREBBP, CRH, CRIPTO, CRISP2, CRK, CRNN, CRP,
CRTC2, CRYAB, CSF1, CSF2, CSF3, CSHL1, CSMD1, CSNK2A1, CSNK2A2, CSNK2B, CSTA, CT83, CTAG1A, CTAG1B, CTAG2, CTCF, CTDSPL, CTLA4, CTNNA1, CTNNAL1, CTNNB1, CTNND1, CTSB, CTSD, CTSK,
CTSL, CTTN, CUBN, CUL2, CUX1, CXADR, CXCL1, CXCL10, CXCL11, CXCL12, CXCL13, CXCL14, CXCL3, CXCL5, CXCL8, CXCL9, CXCR3, CXCR4, CXCR5, CYLD, CYP1A1, CYP1A2, CYP1B1, CYP26B1, CYP2A13,
CYP2A6, CYP2C19, CYP2C8, CYP2D6, CYP2E1, CYP2J2, CYP2R1, CYP3A5, CYP4F3, DAB2, DAG1, DAP, DAPK1, DCC, DCLRE1C, DCN, DCTN4, DCTN6, DCUN1D1, DDB2, DDC, DDIT3, DDIT4, DDR2, DDX3X,
DDX53, DECR1, DEF8, DEFB1, DEFB103A, DEFB103B, DEFB4A, DEFB4B, DEK, DES, DGKH, DHRS4, DIABLO, DKC1, DKK3, DLEC1, DLX4, DMBT1, DMKN, DMP1, DNAH11, DNAH8, DNAJB7, DNAJC2, DNMT1,
DNMT3A, DNMT3B, DOK4, DPAGT1, DPYD, DRG1, DROSHA, DSC2, DSC3, DSG1, DSG2, DSG3, DSP, DSPP, DST, DUSP1, DVL1, DVL1P1, DVL3, E2F1, E2F3, E2F7, EBAG9, EBF3, EBP,
ECE1, ECM1, ECRG4, EDN1, EDNRB, EFNA1, EFNB2, EGF, EGFL6, EGFR, EGFR-AS1, EGLN1, EGR1, EIF2AK2, EIF2S1, EIF2S2, EIF2S3, EIF3A, EIF4B, EIF4E, EIF4G1, EIF4G2, ELAVL1, ELF3, EML4,
EMP1, EMP3, EMX2, ENDOG, ENG, ENO1, ENPEP, EP300, EPAS1, EPCAM, EPHA1, EPHA2, EPHB2, EPHB3, EPHB4, EPHX1, EPIST, EPO, EPOR, EPS8, ERBB2, ERBB3, ERBB4, ERCC1, ERCC2,
ERCC3, ERCC4, ERCC5, EREG, ERG, ESR1, ESR2, ESRRA, ETS1, ETS2, ETV4, EVX2, EXO1, EXOC4, EZH2, EZR, F2R, F2RL1, FABP5, FAM167A-AS1, FAM168A, FAM215A, FANCA, FANCD2, FAS,
FASLG, FASN, FAT1, FBXO8, FBXW7, FCGR3A, FCGR3B, FERMT1, FEZ1, FGF12, FGF13, FGF19, FGF2, FGF3, FGF4, FGF7, FGF9, FGFBP1, FGFR1, FGFR2, FGFR3, FGFR4, FHIT, FKBP1A, FLACC1,
FLG, FLT1, FN1, FOLR1, FOS, FOSB, FOSL1, FOXA1, FOXC1, FOXC2, FOXE1, FOXM1, FOXN1, FOXO3, FOXP1, FOXP3, FOXQ1, FRA16D, FRZB, FSCN1, FST, FTH1P3, FURIN, FUS, FUT1,
FXR1, FXYD5, FZD4, G3BP1, GABPA, GADD45A, GADL1, GAEC1, GAL, GALC, GALNT2, GALNT3, GALNT7, GALR1, GAPDH, GATA3, GATA4, GATA5, GBP2, GCFC2, GCLC, GCLM, GDE1, GDF10, GDF15,
GEM, GEMIN2, GEMIN4, GFAP, GGH, GGT1, GGT2P, GGTLC3, GGTLC4P, GGTLC5P, GHRH, GHRHR, GJA1, GJB1, GJB2, GJB5, GLB1, GLI1, GLI2, GLIS1, GLRX, GNA12, GNAS, GNL3, GORASP1,
GPAA1, GPBAR1, GPC3, GPNMB, GPR132, GPR151, GPR166P, GPR55, GPR87, GPRC5A, GPRC6A, GPX1, GPX4, GRAP2, GRB10, GREM1, GRHL2, GRIK2, GRIN2B, GRN, GRP, GSDMB, GSK3A, GSK3B, GSN,
GSR, GSTA1, GSTA4, GSTK1, GSTM1, GSTM2, GSTP1, GSTT1, GSTT2B, GTF2H1, GTF2IRD1, GZMB, H19, H2AX, H4C1, H4C11, H4C12, H4C13, H4C14, H4C15, H4C16, H4C2, H4C3, H4C4, H4C5,
H4C6, H4C8, H4C9, HABP2, HAL, HAVCR2, HAX1, HBEGF, HCAR2, HCAR3, HCLS1, HDAC1, HDAC2, HDAC6, HDAC9, HDC, HDGF, HEATR3, HECA, HECTD4, HERC2, HES1, HGF, HHIP, HIC1,
HIF1A, HIF1AN, HK1, HLA-A, HLA-C, HLA-DQA1, HLA-DQB1, HLA-DRB1, HLA-G, HLTF, HMGA1, HMGA2, HMGB1, HMGN5, HMMR, HMOX1, HNRNPD, HNRNPK, HOPX, HOTAIR, HOXA1, HOXA10, HOXA11, HOXA2, HOXA5,
HOXA7, HOXA9, HOXA@, HOXC10, HOXC6, HOXD9, HPGDS, HPSE, HPSE2, HRAS, HRG, HS3ST2, HSD17B1, HSD17B6, HSF1, HSP90AA1, HSP90B1, HSPA4, HSPA5, HSPA8, HSPB1, HSPB2, HSPB3, HTATIP2, HTC2,
HTRA3, HYAL1, HYAL2, IBSP, ICAM1, ICAM2, ICAM5, ID1, ID2, ID3, ID4, IDH1, IDO1, IER3, IFI16, IFI27, IFIT2, IFITM2, IFNA1, IFNA13, IFNA2, IFNB1, IFNG, IFNGR2, IGF1,
IGF1R, IGF2, IGF2R, IGFBP2, IGFBP3, IGFBP5, IGHV1-12, IHH, IKBKE, IL10, IL13, IL15, IL17A, IL17D, IL17RA, IL18, IL18R1, IL19, IL1A, IL1B, IL1RN, IL2, IL22, IL24, IL27,
IL2RA, IL2RB, IL32, IL33, IL4, IL5, IL6, IL6R, IL6ST, IL7R, IMP3, ING1, ING2, ING5, INHBA, INPP5A, INPPL1, INSR, INTS2, IRAIN, IRF4, IRF6, IRF7, IRF9, IRS2,
IRS4, IRX1, IST1, ITGA3, ITGA4, ITGA5, ITGAM, ITGAV, ITGAX, ITGB1, ITGB4, ITGB6, ITK, ITPKA, IVL, JAG1, JAG2, JAK2, JAK3, JAZF1, JUN, JUNB, JUND, JUP, KANK1,
KCNA3, KCNG3, KCNH1, KCNH2, KCNH5, KCNMB3, KDM4A, KDM4C, KDM5B, KDR, KEAP1, KHDRBS1, KHSRP, KIF14, KIF15, KIF5B, KIFC1, KIR3DL1, KISS1, KISS1R, KIT, KITLG, KL, KLF4, KLF5,
KLHL1, KLHL27, KLK10, KLK4, KLK5, KLRC4-KLRK1, KLRK1, KNSTRN, KRAS, KRIT1, KRT1, KRT10, KRT13, KRT14, KRT17, KRT18, KRT19, KRT20, KRT4, KRT5, KRT6B, KRT7, KRT8, KRT81, KRT9,
L1CAM, LAMB3, LAMC2, LAP, LAT, LBX1, LCN2, LDB1, LDHB, LDOC1, LEP, LEPR, LGALS1, LGALS3, LGALS3BP, LGALS7, LGALS7B, LGALS9, LGR4, LGR5, LGR6, LIF, LIG4, LIMS1, LIN28A,
LIN28B, LIN7C, LINC00328, LINC01133, LINC01193, LINC01194, LIPA, LMLN, LMO4, LOC220729, LONP1, LORICRIN, LOX, LOXL2, LOXL4, LPAR3, LPP, LRFN2, LRIG1, LRP1B, LRP6, LSS, LTA, LTA4H, LTBP4,
LTO1, LUM, LY6K, LYPD3, LZTS1, MACC1, MAD2L1, MAGEA1, MAGEA12, MAGEA2, MAGEA3, MAGEA4, MAGEA5P, MAGEA6, MAGEC1, MAGEC2, MAGED4, MAGED4B, MAK16, MAL, MALAT1, MAML2, MAP2, MAP2K1, MAP2K7,
MAP3K5, MAP3K7, MAPK1, MAPK12, MAPK14, MAPK3, MAPK6, MAPK7, MAPK8, MAPK9, MAPRE1, MAPRE2, MARCKS, MARCKSL1, MASP1, MAU2, MBD2, MC1R, MCAT, MCC, MCL1, MCM7, MCPH1, MCTS1, MDK,
MDM2, MDM4, MECOM, MECP2, MEPE, MET, MFGE8, MGAM, MGMT, MGST1, MIA, MIA2, MIB1, MICA, MIF, MIR100, MIR106A, MIR1246, MIR125A, MIR125B1, MIR126, MIR136, MIR137, MIR140, MIR141,
MIR143, MIR145, MIR146A, MIR148A, MIR155, MIR15A, MIR17, MIR182, MIR183, MIR184, MIR185, MIR188, MIR18A, MIR197, MIR19A, MIR200C, MIR203A, MIR205, MIR21, MIR214, MIR221, MIR223, MIR224, MIR27A, MIR297,
MIR29A, MIR29B1, MIR29B2, MIR300, MIR30D, MIR31, MIR34A, MIR34B, MIR361, MIR3662, MIR374A, MIR375, MIR377, MIR410, MIR421, MIR424, MIR448, MIR483, MIR485, MIR490, MIR492, MIR508, MIR630, MIR662, MIR885,
MIR889, MIR944, MIR98, MIRLET7B, MKI67, MKS1, MLH1, MLKL, MMP1, MMP10, MMP11, MMP12, MMP13, MMP14, MMP19, MMP2, MMP26, MMP3, MMP7, MMP8, MMP9, MOK, MPG, MPO, MRC1,
MRC2, MRGPRX1, MRGPRX3, MRGPRX4, MRPL13, MRPL28, MS4A1, MSH2, MSH3, MSI1, MSLN, MSMB, MSN, MST1, MST1R, MT-CO1, MT-CO2, MT-ND2, MT1A, MT1X, MT3, MTA1, MTAP, MTCO2P12, MTDH,
MTG1, MTHFR, MTNR1A, MTOR, MTR, MTSS1, MUC1, MUC21, MUC4, MUC5AC, MUC5B, MUC7, MUTYH, MVD, MYC, MYCL, MYDGF, MYEOV, MYH2, MYH9, MZF1, N4BP2L1, NAB2, NACC1, NANOG,
NANS, NAT1, NAT2, NBN, NCAM1, NCOA1, NCOA3, NDN, NDRG1, NDRG2, NDUFAF2, NEAT1, NECTIN1, NECTIN4, NEDD8, NEDD9, NEIL1, NEIL2, NES, NF1, NFE2L2, NFKB1, NFKB2, NFKBIA, NGB,
NGF, NGFR, NHERF2, NIPAL1, NIPBL, NKRF, NKX2-1, NKX3-1, NLRP1, NLRP2, NME1, NME1-NME2, NME2, NMT1, NNAT, NNMT, NOLC1, NOS1, NOS2, NOTCH1, NOTCH2, NOTCH3, NOTCH4, NPM1, NPRL2,
NPY, NQO1, NR0B2, NR1H2, NR1H4, NR1I2, NR2E1, NR3C1, NR4A1, NRAS, NRP1, NSUN2, NT5C2, NTRK1, NTS, NTSR1, NUCLEOLIN, NUP62, NUSAP1, NUTM1, NXT1, OCA2, ODC1, OGG1, OIP5,
OLFM3, ONECUT1, OPA1, OPRM1, ORM1, OSMR, OSR1, OTUD4, OTX1, OTX2, OXER1, OXT, PA2G4, PADI2, PAK1, PAK4, PAK5, PAK6, PARD3, PARP1, PAX1, PAX5, PAX8, PBX1, PCAT1,
PCBP2, PCNA, PCNA-AS1, PCSK6, PCYT1A, PDCD1, PDCD1LG2, PDCD4, PDE3B, PDE4D, PDE4DIP, PDGFRL, PDIA3, PDIK1L, PDLIM5, PDLIM7, PDPN, PDXP, PDYN, PEBP1, PEBP4, PER2, PERP, PES1, PFN1,
PGAM1, PGR, PHB2, PHF21B, PHLPP1, PHLPP2, PIAS3, PIDD1, PIGR, PIK3CA, PIK3CB, PIK3CD, PIK3CG, PIM1, PIN1, PINK1, PINX1, PITX1, PKD2, PKLR, PKM, PKP1, PLAAT4, PLAGL1, PLAT,
PLAU, PLAUR, PLCD1, PLCE1, PLCE1-AS1, PLCG1, PLCH1, PLG, PLK1, PLK2, PML, PMPCB, PMS2, PNO1, PODXL, POLDIP2, POLH, POLI, POLR1C, POMC, POR, POT1, POTEF, POU2F1, POU5F1,
PPARA, PPARD, PPARG, PPFIA1, PPIA, PPIG, PPL, PPP1CA, PPP1R1B, PPP1R2C, PRAME, PRB2, PRDX1, PRKAA1, PRKAA2, PRKAB1, PRKCI, PRKDC, PRKRA, PROM1, PROX1, PRPF31, PRRC2A, PRRT2, PRSS2,
PRSS55, PRTFDC1, PSEN1, PSG2, PSIP1, PSMD10, PSMD2, PSMD4, PSMD9, PTBP1, PTCH1, PTEN, PTGER1, PTGES, PTGIS, PTGS1, PTGS2, PTH, PTHLH, PTK2, PTK2B, PTK6, PTP4A1, PTP4A3, PTPN11,
PTPN13, PTPN2, PTPN6, PTPRD, PTRH2, PTTG1, PXN, PYCARD, QPCT, RAB11A, RAB23, RAB2A, RAB3GAP1, RAB40B, RAB6A, RABEP2, RABGEF1, RAC1, RACGAP1, RACK1, RAD18, RAD21, RAD50, RAD51, RAD52,
RAF1, RALA, RALGDS, RALY, RAP1A, RAP1B, RAP1GAP, RAPGEF1, RAPH1, RARA, RARB, RARG, RARRES1, RASA1, RASSF1, RASSF2, RASSF7, RB1, RBBP6, RBL2, RBMS3, RBMX, RBMXP1, RBP1, RBPJ,
RECK, RECQL4, REEP5, RELA, RETREG1, RHBDF1, RHBDF2, RHOA, RHOB, RHOBTB1, RHOC, RIN1, RIOX2, RIPK1, RIPK3, RIPK4, RMDN1, RMDN2, RMDN3, RNASE3, RNASEL, RND3, RNF19A, RNF6, ROBO3,
ROS1, RPE65, RPN2, RPS12, RPS3, RPS6, RPS6KA1, RPS6KA2, RPS6KA3, RPS6KA5, RRM1, RRM2, RRM2B, RSF1, RSPO1, RTN4, RTN4R, RTRAF, RUNX1, RUNX3, RXRA, S100A1, S100A11, S100A14, S100A16,
S100A2, S100A4, S100A6, S100A7, S100A7A, S100A8, S100A9, S100B, SAFB, SAGE1, SAI1, SART1, SAT1, SATB1, SCAF11, SCARB1, SCGB3A1, SCLC1, SCLY, SCN1A, SCNN1G, SCYL1, SDC1, SEC14L2, SEL1L,
SELE, SEM1, SEMA3B, SEMA3C, SEMA3F, SEMA4A, SEMA4D, SEMA6A, SENP5, SERPINA5, SERPINB13, SERPINB2, SERPINB3, SERPINB4, SERPINB5, SERPINE1, SERPINF1, SERPINF2, SERTAD1, SESN2, SETD2, SFN, SFRP1, SFRP2, SFRP4,
SFRP5, SFTPD, SGF29, SGK1, SGSM3, SH3KBP1, SHANK2, SHH, SHMT1, SIGLEC7, SIPA1, SIRT1, SIRT1-AS, SIRT3, SIRT6, SIX1, SKI, SKIL, SKP2, SLC12A2, SLC12A3, SLC12A9, SLC16A1, SLC16A3, SLC16A4,
SLC17A8, SLC19A1, SLC1A5, SLC22A1, SLC22A3, SLC25A40, SLC2A1, SLC2A13, SLC2A14, SLC2A2, SLC2A3, SLC2A4, SLC35A2, SLC39A6, SLC43A2, SLC45A2, SLC52A1, SLC52A3, SLC5A5, SLC5A8, SLC67A1, SLC6A4, SLC7A5, SLC9A9, SLCO6A1,
SLIT2, SLIT3, SLK, SLPI, SMAD1, SMAD2, SMAD3, SMAD4, SMAD6, SMAD7, SMARCA1, SMARCA2, SMARCA4, SMARCB1, SMG1, SMG6, SMUG1, SMURF2, SNAI1, SNAI2, SNCG, SNORD118, SNX3, SOAT1, SOCS1,
SOCS2, SOCS3, SOD1, SOD2, SOX1, SOX14, SOX2, SOX2-OT, SOX4, SOX9, SP1, SP2, SPA17, SPAG9, SPHK1, SPIN1, SPINK1, SPINK5, SPINK7, SPINT1, SPP1, SPRR1A, SPRR3, SPZ1, SQSTM1,
SRC, SREBF2, SRRM2, SRSF1, SSR1, SST, SSTR1, ST13, ST14, ST3GAL4, ST6GAL1, ST6GAL2, ST8SIA4, STAT1, STAT2, STAT3, STAT5A, STIM1, STIP1, STK11, STMN1, STMN3, STS, SUB1, SULF2,
SULT1A1, SUMO1, SYBU, SYCE1L, SYK, SYP, SYT1, SYVN1, TACSTD2, TAFAZZIN, TAL1, TALDO1, TBC1D9, TBL1XR1, TBL2, TBPL1, TBX1, TBXT, TCF21, TCF3, TCHP, TCIM, TEP1, TERC, TERF2,
TERF2IP, TERT, TESC, TEX41, TFAP2A, TFDP1, TFF1, TFF2, TFF3, TFPI, TFPI2, TFRC, TGFA, TGFB1, TGFB2, TGFBI, TGFBR1, TGFBR2, TGFBR3, TGM1, TGM2, TGM3, THBD, THBS1, THBS2,
THY1, TIAM1, TICAM2, TIMM17A, TIMP1, TIMP2, TIMP3, TINCR, TIPARP, TKTL1, TLN1, TLR1, TLR2, TLR3, TLR4, TLR7, TLR9, TMC1, TMC6, TMC8, TMED7, TMED7-TICAM2, TMPRSS11E, TMPRSS13, TMPRSS4,
TNC, TNF, TNFRSF10A, TNFRSF10B, TNFRSF11A, TNFRSF13B, TNFRSF17, TNFRSF1A, TNFRSF1B, TNFSF10, TNFSF13, TNFSF13B, TNKS2, TOM1L1, TOP2A, TP53, TP53BP2, TP63, TP73, TPD52L2, TPI1, TPM2, TPP2, TPX2, TRAF3,
TRAF6, TRAP, TREX2, TRIM14, TRIM21, TRIM29, TRIM32, TRIT1, TRPC4, TRPC6, TRPM8, TSC1, TSC2, TSPAN1, TSPAN11, TSPAN31, TSPO, TTF1, TUBB3, TUG1, TUSC2, TUSC3, TWIST1, TWIST2, TWSG1,
TXNRD1, TYMP, TYMS, TYR, TYRO3, TYRP1, UBA1, UBA7, UBE2B, UBE2C, UBE2N, UCA1, UCHL1, UCN, UFL1, UGGT1, UGGT2, UGT1A, UGT1A1, UGT1A10, UGT1A3, UGT1A4, UGT1A5, UGT1A6, UGT1A7,
UGT1A8, UGT1A9, UMPS, UNG, UPK2, UPP2, USF2, USP7, USP9X, UVRAG, VANGL1, VAV2, VAX1, VCAM1, VCP, VCX3A, VDAC2, VDR, VEGFA, VEGFC, VEGFD, VHL, VIL1, VIM, VIPR1,
VN1R17P, VRK1, VSIR, VSNL1, VTRNA2-1, WDHD1, WDR77, WIF1, WLS, WNK1, WNT1, WNT10A, WNT11, WNT4, WNT5A, WNT5B, WRAP53, WT1, WWOX, XBP1, XPA, XPC, XRCC1, XRCC2, XRCC3,
XRCC5, XRN1, YAP1, YY1AP1, ZACN, ZBTB7A, ZEB1, ZEB2, ZFX, ZIC2, ZMAT3, ZMIZ1, ZMYM4, ZMYND10, ZNF300, ZNF35, ZNF398, ZNF577, ZNF582, ZNF639, ZNF654, ZNF750, ZNRD2, ZYX
